Organism: Homo sapiens
Source: miEAA, NPInter mature

microRNAs (1):
- hsa-miR-106a-3p

microRNA set: RP11-571E6.3
